sumoylation pathway
Homo sapiens, Rat Genome Database Pathway Ontology annotations

A pathway of protein modification via conjugation with SUMO (small ubiquitin-related modifier). SUMOylation does not target proteins to the proteasome, rather it targets proteins to particular cellular compartments.

Identifier: PW:0000416
Parent terms: is a protein modification pathway via conjugation with ubiquitin and ubiqutin-like molecules
Evidence codes: ISO sequence orthology

Genes annotated directly (3):
- UBE2I (ubiquitin conjugating enzyme E2 I): ISO PMID:17486098
- SUMO1 (small ubiquitin like modifier 1): ISO PMID:17486098
- PIAS3 (protein inhibitor of activated STAT 3): ISO PMID:17486098
